Organism: Homo sapiens
Source: DSigDB
Evidence: text mining of abstracts

Genes named with it (2):
- PDE5A (phosphodiesterase 5A): PMID 22087063, 22384456, 22384456, 22448738, 20939743, 22248153
- DDR2 (discoidin domain receptor tyrosine kinase 2): PMID 22087063, 20637970, 23955441, 24589460, 22448738, 20939743

Compound: Avanafil
